Set: MIS12
Species: Homo sapiens
Database: Harmonizome dataset Pathway Commons Protein-Protein Interactions
Description: MIS12 kinetochore complex component.  (NCBI Entrez Gene Database, 79003)
Link: http://www.ncbi.nlm.nih.gov/gene/79003
Set type: interacting protein
Association: protein-protein associations from low-throughput or high-throughput protein-protein interaction data
Measurement: association by data aggregation

Genes (155):
ACTL6A, ADNP, AHDC1, ANAPC1, ANAPC10, ANAPC13, ANAPC16, ANAPC2, ANAPC4, ANAPC5, ANAPC7, APOA1, ASAH1, AURKB, BCL7A, BEGAIN, BICD2, BUB1, BUB1B, CALCOCO1, CBX1, CBX3, CBX5, CCN1, CCNB1,
CCNB2, CDC16, CDC20, CDC23, CDC26, CDC27, CDCA8, CDK1, CETN3, CHAF1A, CHAF1B, CHAMP1, CNBP, DDX17, DDX5, DSN1, EHMT1, EHMT2, EPS15L1, ESPL1, FGA, FGB, HMMR, HNF4A, HNRNPF,
HNRNPH1, HNRNPU, HP, HSP90AA1, INCENP, IPO8, IQGAP3, KIFC1, KNL1, KPNA2, KPNA3, KPNA4, LMNB1, LRIF1, MAD2L1, MAP7D3, MAU2, NARF, NDC80, NF1, NIPBL, NPR1, NSL1, NUF2, ODF2L,
PCM1, PDE4D, PHKA2, PIBF1, PIGR, PMF1, POGZ, PPP2CA, PPP2CB, PPP2R5A, PPP2R5E, PRR14, RBBP4, RBBP7, RCN1, RLF, RPL26, RPL26L1, RPL5, RRBP1, SCAI, SENP7, SERPINA1, SGF29, SGO1,
SKA1, SMARCA2, SMARCA4, SNAP29, SNAPIN, SPC24, SPC25, STAG2, SUGT1, SUV39H1, SUV39H2, SUZ12, TF, TIMM50, TRIM28, TRIM5, TTBK2, UBC, UBR5, WIZ, XPNPEP3, ZFP1, ZFP82, ZMYM3, ZNF195,
ZNF227, ZNF264, ZNF274, ZNF280D, ZNF302, ZNF324, ZNF324B, ZNF45, ZNF460, ZNF462, ZNF483, ZNF518A, ZNF552, ZNF566, ZNF568, ZNF569, ZNF585A, ZNF585B, ZNF620, ZNF625, ZNF649, ZNF688, ZNF689, ZNF724, ZNF747,
ZNF764, ZNF773, ZNF8, ZNF829, ZWINT
